# hsa-miR-4639-5p

Organism: Homo sapiens
Source: Harmonizome dataset TargetScan Predicted Nonconserved microRNA Targets
Set type: microRNA
Association: target gene-microRNA associations predicted using nonconserved miRNA seed sequences
Measurement: association by computational motif search

Genes (340):
PRDM9, GDPD1, KRT28, DCAF12L1, DCAF12L2, KHDC4, FOXP2, MED29, RNLS, S100A10, SYT11, SPATA6, CCDC14, ANKRD20A4P, ANKRD20A1, FREM3, HIF1A, TMEM126B, AMELY, AMELX, FUBP1, YEATS4, BEND7, NRG4, ANKRD20A2P,
GJB7, GNG10, CD180, WASHC2A, WASHC2C, POPDC1, CCNC, DNAJC25-GNG10, MXI1, NUP50, TET2, OR2H1, BRMS1L, ZPBP2, SEPTIN11, GJC1, USP48, STK39, METAP1, TRIM38, ZMYM5, F13A1, ASPH, TENT4B, IL33,
LTF, TRAF3IP2, PHYHIPL, LIMS1, ARB2A, GPNMB, TTC16, EYA1, SGK1, MATN2, HLA-DMB, TYMS, ZNF365, BTNL9, ZNF226, FBLN1, ASPN, ANKRD20A3P, NCBP2, CHIC2, GCNT1, ETV5, ZMYM6, COG2, DAPL1,
LTB4R, AKAP12, ATPSCKMT, DDX51, DENR, TXNRD3, CCDC117, GSE1, JAK2, PUS10, MSANTD1, PDAP1, SLC35F3, RNF24, SLC26A7, SP100, ZFYVE9, SYTL5, ENSA, TIAL1, CFAP100, SLC2A11, TMEM87A, DPH6, KIF2A,
PRIMA1, TMEM167A, EBLN2, S1PR1, PLAA, FGB, STXBP4, P2RY14, MEDAG, STAU2, RAD51B, TIMELESS, NR5A2, OR9Q1, ANAPC16, SERF1B, PLP1, C10orf90, GTF3C3, SPINK8, SLC35A5, ITK, SERF1A, MIEN1, METTL2A,
HTR1D, WDR36, SLC51B, CENPE, ECE2, COG5, TTC39B, BLMH, TREM1, MTSS2, GLCCI1, ZNF737, EFNB3, ESS2, CAB39, ARL13A, PTCH1, DCAF17, MYOCD, DBF4, CLK3, FUNDC1, KDELR2, QRICH1, AMN1,
CLEC12B, TMEM14A, PKHD1L1, MCTP2, SCML2, IL36G, PTPRG, NMRK1, ACSS1, ASB5, MAGEA2, SLC44A1, SLC6A8, C3AR1, CALN1, SLAMF8, METTL2B, NEMP2, LRRC75A, LATS2, PNPLA4, MGME1, LMX1A, DMBT1, WAPL,
MAGEA2B, CDCA7, CPD, DISC1, MAP3K21, HOXD10, GALK2, STXBP5L, ITGAV, ENTPD3, TMEM164, LPAR5, VIRMA, BNIP2, LNX2, KPRP, ULBP1, REEP1, PGK1, BANK1, ZNF18, ZNF711, OLFM1, LYPLAL1, OTUD4,
PRKAA2, CCDC89, ANP32E, NKAIN3, ZNF706, ABLIM1, PDZK1, HSPA13, KLHL26, DEPP1, IQCB1, LOXHD1, NALF2, RSPH10B2, ESM1, UBE2G2, SIX3, ZNF471, CIDEC, MTFR1, GANC, MBOAT2, GNAI3, RNF212, KLHL36,
NARS1, KCTD20, RSPH10B, INTS7, IL2RA, CEACAM4, MMAA, CA5B, MGLL, ORAI3, RBAK, HYDIN, EPHX2, SLC7A2, NDC1, ANXA13, ZMYM2, GAS1, HOXC8, FMR1, PPP1R17, RS1, CTSV, CD55, GLUL,
GEM, RBM47, CASP14, BMS1, PLCB1, SCN9A, PAPSS2, CALHM4, MARCHF5, TOR1A, ADAMTS19, FNBP4, ARL6IP1, ENOPH1, PRKAB2, FAR1, C9orf152, MAGEA9, PLCL1, PAQR3, PDE3A, SLC19A1, CYLD, HAL, MAGEA9B,
ANLN, CENPQ, DEPDC1, BICD2, NCMAP, KIF5A, CHDH, HPSE, IL6R, NKAIN1, FOXJ3, GSDME, GBE1, ADD2, ADAMTS2, SELE, ACADL, APPL1, EIF3J, RPRD2, SLC49A4, RPL32, ETNK1, WWOX, KCNA1,
SLC17A8, GNAT1, PCDHAC1, TFAP2C, ASCC1, HORMAD2, CLDN2, ZKSCAN1, RTKN2, AKAP11, ATRX, HEATR6, NYAP2, FSTL5, CCT5, COL4A3, LRRIQ3, SPTBN1, NEK7, METTL14, RTL3, PCK1, KICS2, GHITM, PLA2G3,
ARG2, ANO3, MPZL1, ST18, OSBPL3, FOXRED2, FCRL6, CLLU1, SSX2IP, PLEKHS1, CBX3, SHOC2, FBXL2, PTPRU, POF1B

Link: http://www.targetscan.org/cgi-bin/targetscan/vert_70/targetscan.cgi?mirg=hsa-miR-4639-5p
